Organism: Homo sapiens
Source: DGIdb

Targets (12):
- CYP3A4 (cytochrome P450 family 3 subfamily A member 4): DTC
- ACE (angiotensin I converting enzyme): PharmGKB
- SLC12A3 (solute carrier family 12 member 3): PharmGKB
- CYP1A2 (cytochrome P450 family 1 subfamily A member 2): DTC
- SCNN1G (sodium channel epithelial 1 subunit gamma): PharmGKB
- CYP2C19 (cytochrome P450 family 2 subfamily C member 19): DTC
- ADD1 (adducin 1): PharmGKB
- CYP2D6 (cytochrome P450 family 2 subfamily D member 6 (gene/pseudogene)): DTC
- CYP2C9 (cytochrome P450 family 2 subfamily C member 9): DTC
- NPPA-AS1 (NPPA antisense RNA 1): PharmGKB
- GNB3 (G protein subunit beta 3): PharmGKB
- SLC12A1 (solute carrier family 12 member 1): inhibitor; ChEMBL, TEND, TTD, TdgClinicalTrial

Compound: TORSEMIDE
